Compound: WAY-334063
Species: Homo sapiens
Database: Probes & Drugs

Targets (6):
- GAA (alpha glucosidase): biochemical pActivity 4.6
- KMT2A (lysine methyltransferase 2A): biochemical pActivity 5.1
- MAPT (microtubule associated protein tau): biochemical pActivity 4.95
- MEN1 (menin 1): biochemical pActivity 5.1
- RORC (RAR related orphan receptor C): biochemical pActivity 4.45
- TP53 (tumor protein p53): biochemical pActivity 4.62
